Gene list: carbon dioxide avoidance variant WBPhenotype:0001765
Species: Caenorhabditis elegans
Database: WormEnrichr library Phenotypes WormBase 2018
Set type: genes associated with a phenotype

Genes (24):
- akt-1 (Serine/threonine-protein kinase akt-1)
- C05D2.11 (ncRNA)
- che-10 (Rootletin)
- cnb-1 (EF-hand domain-containing protein;Protein phosphatase 2B regulatory subunit cnb-1)
- daf-1 (Cell surface receptor daf-1)
- daf-11 (Receptor-type guanylate cyclase daf-11;guanylate cyclase)
- daf-19 (RFX-like transcription factor daf-19)
- daf-2 (Insulin-like receptor subunit beta;Protein kinase domain-containing protein;receptor protein-tyrosine kinase)
- daf-4 (Cell surface receptor daf-4;Serine/threonine-protein kinase receptor;receptor protein serine/threonine kinase)
- daf-7 (Dauer larva development regulatory growth factor daf-7)
- egl-46 (Transcription factor egl-46)
- egl-9 (Hypoxia-inducible factor prolyl hydroxylase)
- ets-5 (ETS domain-containing protein;ETS domain-containing transcription factor ets-5)
- F36F2.1 (Actin-binding Rho-activating protein)
- F55C10.8 (ncRNA)
- heri-1 (Chromo domain-containing protein)
- nhr-49 (NR LBD domain-containing protein;Nuclear hormone receptor family member nhr-49)
- npr-1 (Neuropeptide receptor npr-1)
- osm-3 (Osmotic avoidance abnormal protein 3)
- pdk-1 (3-phosphoinositide-dependent protein kinase 1)
- rgs-3 (RGS domain-containing protein;Regulator of G-protein signaling rgs-3)
- tax-2 (Cyclic nucleotide-binding domain-containing protein)
- tax-4 (Cyclic nucleotide-gated channel)
- tax-6 (Serine/threonine-protein phosphatase 2B catalytic subunit)
